Organism: Homo sapiens
Source: GTRD 20.06 (part 1 of 4)
Method: at least one ChIP-seq meta-cluster of the factor in the promoter, -1000 to +100 bp from the transcription start site

Bound genes (9764):
A2ML1, A4GALT, AAAS, AACS, AADAT, AAGAB, AARS2, AARSD1, AASS, AATBC, AATF, ABAT, ABCA1, ABCA11P, ABCA17P, ABCA2, ABCA3, ABCA5, ABCA7, ABCB9, ABCC1, ABCC10, ABCC11, ABCC13, ABCC3,
ABCC5, ABCC5-AS1, ABCC8, ABCD3, ABCD4, ABCE1, ABCF1, ABCF2, ABCF3, ABCG1, ABCG2, ABHD10, ABHD11, ABHD12, ABHD12B, ABHD13, ABHD14B, ABHD17A, ABHD17B, ABHD17C, ABHD18, ABHD2, ABHD3, ABHD5, ABI1,
ABLIM2, ABR, ABRAXAS2, ABT1, AC000035.1, AC002347.1, AC003685.1, AC003965.2, AC003991.1, AC004053.1, AC004241.4, AC004466.1, AC004471.1, AC004771.4, AC004895.1, AC005096.1, AC005225.2, AC005229.4, AC005304.1, AC005324.5, AC005332.1, AC005523.1, AC005540.1, AC005606.2, AC005632.3,
AC005696.1, AC005703.1, AC005740.4, AC005746.3, AC005785.1, AC005786.2, AC006026.3, AC006357.1, AC006449.6, AC006483.2, AC007114.2, AC007250.1, AC007663.3, AC007686.3, AC007834.1, AC007849.1, AC007881.3, AC008569.1, AC008622.2, AC008667.1, AC008708.1, AC008734.2, AC008735.2, AC008750.5, AC008764.6,
AC008808.1, AC008875.1, AC008966.2, AC009088.3, AC009093.4, AC009097.2, AC009097.4, AC009118.1, AC009118.2, AC009120.4, AC009126.1, AC009133.4, AC009163.7, AC009292.2, AC009309.1, AC009812.1, AC010198.1, AC010205.1, AC010271.2, AC010280.1, AC010319.3, AC010327.5, AC010336.1, AC010463.3, AC010487.1,
AC010487.3, AC010504.1, AC010547.2, AC010761.6, AC010894.3, AC010980.1, AC011445.2, AC011462.4, AC011466.1, AC011484.1, AC011509.2, AC011511.3, AC011726.3, AC011731.1, AC011840.3, AC012150.1, AC012313.7, AC012615.1, AC013356.2, AC013565.3, AC013726.1, AC015795.1, AC015813.4, AC015819.2, AC015912.1,
AC015936.2, AC016027.1, AC016257.1, AC016405.2, AC016586.1, AC016687.2, AC016738.1, AC016831.1, AC016876.3, AC017083.1, AC018410.2, AC018553.2, AC018653.1, AC019254.1, AC020910.5, AC020978.4, AC021016.3, AC021549.1, AC022113.1, AC022146.2, AC022509.4, AC022613.2, AC022784.3, AC023034.1, AC023078.1,
AC023137.1, AC023389.1, AC023469.2, AC024267.6, AC024575.1, AC024909.1, AC025262.1, AC025287.2, AC025442.1, AC025766.1, AC025946.1, AC026191.1, AC026202.2, AC026202.3, AC026461.3, AC026471.1, AC026691.1, AC026785.3, AC026950.2, AC027290.1, AC027307.1, AC027335.1, AC027682.4, AC027801.1, AC040914.1,
AC044849.1, AC048383.1, AC055716.3, AC055717.2, AC055811.3, AC063962.1, AC064801.1, AC064836.2, AC067930.1, AC068189.1, AC068418.1, AC068473.5, AC068580.1, AC068724.1, AC068790.6, AC068831.6, AC068987.2, AC069287.3, AC073046.1, AC073263.1, AC073283.2, AC073314.1, AC073957.1, AC074050.2, AC078850.2,
AC078852.1, AC079305.1, AC079384.1, AC079790.1, AC080013.3, AC080013.5, AC080129.1, AC083806.3, AC083864.1, AC083880.1, AC084018.1, AC084125.1, AC084855.1, AC084864.1, AC087239.1, AC087289.2, AC087289.5, AC087388.1, AC087521.3, AC087623.2, AC087752.3, AC090115.1, AC090206.1, AC090409.1, AC090559.2,
AC090589.2, AC090607.5, AC090630.1, AC090844.2, AC091096.1, AC091271.1, AC091564.6, AC092067.1, AC092117.1, AC092279.1, AC092295.1, AC092567.1, AC092653.1, AC092720.1, AC092807.1, AC092807.3, AC092920.1, AC092944.1, AC093072.1, AC093152.1, AC093503.1, AC093512.1, AC093732.2, AC095057.2, AC096920.1,
AC097372.1, AC098850.2, AC098934.4, AC099343.2, AC099508.1, AC099541.1, AC100778.3, AC100835.1, AC100872.2, AC103724.3, AC104135.1, AC104521.1, AC104662.2, AC104793.1, AC104794.3, AC104964.2, AC105094.2, AC105137.2, AC105219.2, AC105390.1, AC105935.1, AC106028.2, AC106739.1, AC106886.3, AC107884.2,
AC108002.1, AC108134.3, AC108136.1, AC108751.4, AC110285.5, AC110285.6, AC110769.2, AC111170.1, AC112220.2, AC114730.1, AC114956.1, AC115622.1, AC116025.2, AC116036.2, AC116348.3, AC118755.2, AC119427.1, AC123595.2, AC124067.2, AC124067.4, AC124276.1, AC124944.1, AC125494.1, AC125603.1, AC126696.1,
AC127002.2, AC127496.5, AC127521.1, AC128709.1, AC129510.1, AC131159.1, AC131212.1, AC133550.3, AC133552.5, AC133919.2, AC134043.2, AC134407.1, AC135012.2, AC135048.3, AC135050.4, AC135050.5, AC135166.1, AC135178.4, AC135782.3, AC136475.5, AC136475.7, AC137590.2, AC138057.1, AC138512.1, AC139149.1,
AC140118.1, AC142472.1, AC144450.1, AC145207.2, AC145285.3, AC145423.2, AC211433.2, AC211476.2, AC231533.1, AC233280.1, AC233992.3, AC234772.2, AC234778.2, AC243585.2, AC243960.3, AC245014.3, AC245140.2, AC245884.1, AC246787.2, ACAA1, ACAA2, ACACA, ACACB, ACAD10, ACAD8,
ACAD9, ACADM, ACADS, ACADVL, ACAN, ACAP2, ACAP3, ACAT1, ACBD3, ACBD4, ACBD5, ACCS, ACD, ACER1, ACER2, ACER3, ACHE, ACIN1, ACKR2, ACLY, ACO1, ACOT13, ACOT6, ACOT7, ACOT8,
ACOX1, ACOX3, ACP1, ACP3, ACP5, ACP6, ACRBP, ACSF2, ACSF3, ACSL3, ACSL5, ACSL6, ACSM3, ACSS1, ACSS2, ACSS3, ACTB, ACTG1, ACTG1P25, ACTMAP, ACTN1, ACTN1-DT, ACTN4, ACTR10, ACTR1A,
ACTR1B, ACTR2, ACTR3, ACVR1, ACVR1C, ACVR2A, ACY1, ACYP1, AD000671.3, ADAD2, ADAM10, ADAM15, ADAM17, ADAM29, ADAM8, ADAMTS17, ADAMTS9, ADAMTSL1, ADAMTSL5, ADAP1, ADARB1, ADARB2, ADAT3, ADCK1, ADCK2,
ADCK5, ADCY1, ADCY10, ADCY3, ADCY4, ADCY7, ADD1, ADGRD1, ADGRE3, ADGRE5, ADGRF3, ADGRF5, ADGRG1, ADGRG6, ADGRG7, ADGRL1, ADGRL1-AS1, ADGRL2, ADGRL4, ADGRV1, ADH5, ADHFE1, ADIPOR1, ADIPOR2, ADIRF,
ADK, ADNP, ADPGK, ADPRM, ADRM1, ADSL, ADSS1, ADSS2, AEN, AF064860.2, AF111167.1, AF111169.2, AF129075.2, AF213884.3, AFAP1, AFAP1L2, AFDN, AFF1, AFF4, AFF4-DT, AFG2B, AFG3L1P, AFG3L2, AFMID, AFTPH,
AGAP1, AGAP12P, AGAP3, AGBL1, AGBL2, AGFG2, AGGF1, AGMAT, AGO1, AGPAT1, AGPAT2, AGPAT3, AGT, AGTPBP1, AHCY, AHCYL1, AHCYL2, AHI1, AHI1-DT, AHNAK, AHNAK2, AHRR, AIFM2, AIMP2, AIP,
AIRIM, AJ009632.2, AK3P3, AK6, AK7, AKAP1, AKAP1-DT, AKAP10, AKAP13, AKAP17A, AKAP2, AKAP3, AKAP5, AKAP7, AKAP8, AKAP9, AKIP1, AKIRIN1, AKIRIN2, AKNA, AKNAD1, AKR1A1, AKR1D1, AKR7A2, AKT1,
AKT1S1, AKT2, AKTIP, AL008635.1, AL008718.2, AL020996.1, AL020997.2, AL021391.1, AL021578.1, AL021878.2, AL022318.1, AL023693.1, AL023803.3, AL031432.3, AL031848.2, AL034428.1, AL035420.3, AL049780.2, AL049840.4, AL080276.2, AL109945.1, AL117348.1, AL117379.1, AL121578.3, AL121761.1,
AL121790.2, AL121820.2, AL121906.1, AL121929.1, AL121987.1, AL121988.1, AL132712.1, AL133297.1, AL133355.1, AL136985.2, AL137027.1, AL137071.1, AL137779.1, AL137856.1, AL138760.1, AL138762.1, AL138831.1, AL138831.2, AL138885.2, AL138995.1, AL139035.1, AL139099.4, AL139246.1, AL139412.1, AL157392.4,
AL157414.1, AL157813.1, AL157888.1, AL158151.3, AL158835.2, AL158847.1, AL160291.1, AL160411.1, AL161421.1, AL161638.2, AL161640.1, AL161756.1, AL161772.1, AL161785.2, AL161785.3, AL161937.1, AL162724.1, AL353152.1, AL353708.3, AL353801.3, AL353803.2, AL353803.4, AL353803.5, AL355075.3, AL355994.3,
AL356310.1, AL357033.1, AL357033.3, AL357054.4, AL357314.1, AL357673.2, AL358472.4, AL358613.2, AL359258.2, AL359397.1, AL359555.1, AL359710.1, AL359711.2, AL359878.1, AL360268.1, AL360268.2, AL365356.4, AL365436.2, AL390294.1, AL390856.1, AL391069.3, AL391097.2, AL391421.1, AL392046.1, AL392083.1,
AL392172.1, AL450345.1, AL450468.2, AL450992.1, AL451085.1, AL512274.1, AL512288.1, AL512506.1, AL512625.2, AL512649.2, AL513211.1, AL513320.1, AL583839.1, AL589935.1, AL589990.1, AL590666.3, AL592146.1, AL592295.4, AL592431.2, AL596442.2, AL627171.1, AL645608.1, AL645608.5, AL645939.4, AL662844.3,
AL691403.2, AL691482.3, AL732437.1, ALAD, ALDH1A2, ALDH1A3, ALDH1B1, ALDH3A2, ALDH3B1, ALDH3B2, ALDH4A1, ALDH5A1, ALDOA, ALG10, ALG10B, ALG11, ALG1L2, ALG3, ALG5, ALG8, ALKBH2, ALKBH3, ALKBH3-AS1, ALKBH8, ALOX15,
ALOX5AP, ALOXE3, ALPL, ALYREF, AMACR, AMBP, AMBRA1, AMD1, AMFR, AMIGO2, AMMECR1L, AMN1, AMN1-AS1, AMOTL2, AMPD2, AMT, AMZ1, AMZ2, AMZ2P1, ANAPC1, ANAPC10, ANAPC11, ANAPC13, ANAPC2, ANAPC5,
ANAPC7, ANGEL2, ANGPTL6, ANKAR, ANKDD1A, ANKEF1, ANKFN1, ANKFY1, ANKH, ANKHD1, ANKMY2, ANKRA2, ANKRD1, ANKRD10, ANKRD11, ANKRD11-AS2, ANKRD11-DT, ANKRD12, ANKRD13A, ANKRD13D, ANKRD16, ANKRD17, ANKRD17-DT, ANKRD2, ANKRD23,
ANKRD24, ANKRD26, ANKRD27, ANKRD29, ANKRD33BP1, ANKRD34A, ANKRD37, ANKRD39, ANKRD40, ANKRD40CL, ANKRD46, ANKRD52, ANKRD60, ANKS1A, ANKS1B, ANKS3, ANKS6, ANKZF1, ANLN, ANO1, ANO10, ANO4, ANO8, ANOS1, ANP32A,
ANP32E, ANPEP, ANTKMT, ANXA10, ANXA11, ANXA2, ANXA2R-AS1, ANXA3, ANXA4, ANXA5, ANXA6, ANXA9, AOC1, AOC3, AOPEP, AOX1, AP000254.2, AP000424.2, AP000769.2, AP000879.2, AP000894.4, AP000911.1, AP000936.1, AP001062.2, AP001160.3,
AP001178.1, AP001267.1, AP001269.4, AP001330.1, AP001363.2, AP001437.1, AP001628.2, AP002770.1, AP003064.2, AP003419.2, AP003419.3, AP004609.1, AP005120.1, AP005271.1, AP005329.3, AP006287.2, AP006621.1, AP006621.4, AP1AR, AP1B1, AP1M1, AP1S1, AP2A1, AP2M1, AP2S1,
AP3B1, AP3D1, AP3M1, AP3M2, AP3S1, AP3S2, AP4E1, AP4M1, AP4S1, AP5B1, AP5S1, APAF1, APBB2, APBB3, APC, APC2, APEH, APEX1, APH1A, APH1B, APLP2, APMAP, APOA1, APOB, APOBEC1,
APOC3, APOL1, APOLTP, APP, APPBP2, APPL2, APRT, APTR, APTX, AQP11, AQP3, AQP5, AQP5-AS1, AQR, ARAF, ARAP1, ARAP2, ARAP3, ARB2A, ARC, AREG, AREL1, ARF1, ARF4, ARF6,
ARFGAP1, ARFGEF2, ARFGEF3, ARFIP1, ARFIP2, ARFRP1, ARG2, ARHGAP1, ARHGAP17, ARHGAP21, ARHGAP22, ARHGAP23, ARHGAP25, ARHGAP26, ARHGAP27, ARHGAP27P1-BPTFP1-KPNA2P3, ARHGAP29-AS1, ARHGAP30, ARHGAP31, ARHGAP31-AS1, ARHGAP35, ARHGAP4, ARHGAP40, ARHGAP45, ARHGAP9,
ARHGDIA, ARHGDIB, ARHGDIG, ARHGEF1, ARHGEF12, ARHGEF16, ARHGEF18, ARHGEF19, ARHGEF2, ARHGEF2-AS2, ARHGEF28, ARHGEF37, ARHGEF38, ARHGEF39, ARHGEF40, ARHGEF6, ARHGEF7, ARHGEF9, ARID1A, ARID1B, ARID3A, ARID3B, ARID4A, ARID4B, ARID5A,
ARID5B, ARIH1, ARIH2, ARK2N, ARL1, ARL16, ARL2BP, ARL4A, ARL5A, ARL5B, ARL6, ARL6IP5, ARL8B, ARMC1, ARMC10, ARMC2, ARMC5, ARMC7, ARMCX3, ARMH1, ARMH3, ARMH4, ARNT, ARPC1A, ARPC1B,
ARPC2, ARPC3, ARPC4, ARPC4-TTLL3, ARPC5, ARPC5L, ARRB1, ARRDC1, ARRDC1-AS1, ARRDC2, ARRDC3, ARRDC3-AS1, ARRDC4, ARSD, ARSG, ARSK, ART4, ASAH1, ASAP1, ASAP3, ASB1, ASB13, ASB15, ASB16, ASB2,
ASB6, ASCC1, ASCC2, ASCC3, ASF1A, ASF1B, ASH1L, ASNS, ASNSD1, ASPG, ASPH, ASPSCR1, ASS1, ASTILCS, ASTL, ASTN2, ASXL1, ASXL2, ATAD1, ATAD2, ATAD2B, ATAD3A, ATAD3B, ATE1, ATF3,
ATF6-DT, ATG10, ATG12, ATG13, ATG14, ATG16L1, ATG16L2, ATG4A, ATG4B, ATG4D, ATG5, ATG7, ATG9A, ATG9B, ATIC, ATL1, ATL2, ATM, ATMIN, ATOSB, ATOX1, ATP10A, ATP10D, ATP11A, ATP13A4,
ATP1B1, ATP23, ATP2A2, ATP2B1, ATP2B1-AS1, ATP2B2, ATP2B4, ATP5F1A, ATP5F1B, ATP5F1C, ATP5F1D, ATP5F1E, ATP5MC1, ATP5MC2, ATP5MC3, ATP5MG, ATP5MJ, ATP5PD, ATP5PF, ATP5PO, ATP6AP1, ATP6AP1-DT, ATP6AP2, ATP6V0A4, ATP6V0C,
ATP6V0CP3, ATP6V0D1, ATP6V0D1-DT, ATP6V0E1, ATP6V0E2, ATP6V0E2-AS1, ATP6V1A, ATP6V1B1, ATP6V1B2, ATP6V1C1, ATP6V1C2, ATP6V1D, ATP6V1E1, ATP6V1F, ATP6V1H, ATP7B, ATP8B1, ATP8B3, ATP8B4, ATPAF2, ATR, ATRAID, ATXN1, ATXN2, ATXN2-AS,
ATXN2L, ATXN3, ATXN7, ATXN7L1, ATXN7L2, ATXN7L3, ATXN7L3B, AUH, AURKAIP1, AUTS2, AVL9, AVPR1B, AVPR1B-DT, AXIN1, AXIN2, AZGP1P1, AZGP1P2, AZIN1, AZIN2, B3GALNT1, B3GALNT2, B3GALT4, B3GALT9, B3GAT3, B3GNT4,
B4GALNT2, B4GALNT3, B4GALT1, B4GALT1-AS1, B4GALT6, B4GALT7, BAALC, BABAM2, BACC1, BACE1, BACE2, BAD, BAG1, BAG5, BAHCC1, BAIAP2, BAIAP2L1, BAIAP2L2, BAIAP3, BAMBI, BANP, BAP1, BASP1, BATF, BATF2,
BAX, BAZ1A, BAZ1A-AS1, BAZ2A, BBC3, BBIP1, BBOF1, BBS10, BBS4, BCAM, BCAN-AS2, BCAR1, BCAR3, BCAS1, BCAS2, BCAS4, BCAT2, BCCIP, BCDIN3D, BCKDHA, BCKDHB, BCKDK, BCL10, BCL11B, BCL2,
BCL2A1, BCL2L1, BCL2L11, BCL2L12, BCL2L13, BCL2L2, BCL2L2-PABPN1, BCL3, BCL6, BCL6B, BCL7B, BCL7C, BCL9, BCL9L, BCR, BDH1, BDKRB1, BDKRB2, BDP1, BEND5, BEND6, BET1, BFAR, BFSP1, BFSP2,
BFSP2-AS1, BHLHE40, BICDL1, BICDL2, BICRA, BIN1, BIRC3, BIRC5, BIRC6, BIRC7, BKGD, BLACAT1, BLCAP, BLM, BLOC1S1, BLOC1S2, BLOC1S3, BLOC1S4, BLOC1S5, BLOC1S5-TXNDC5, BLTP2, BLTP3B-DT, BLVRB, BMP1, BMP8A,
BMPER, BMPR1A, BMS1, BMX, BNC1, BNIP3, BNIP3L, BOD1, BOD1L1, BOLA1, BOLA3, BOLA3-DT, BOLL, BOP1, BORA, BORCS5, BORCS8, BPGM, BPHL, BPIFB9P, BPTF, BRAP, BRCA1, BRCC3, BRD1,
BRD10, BRD2, BRD3, BRD3OS, BRD7, BRD8, BRD9, BRI3, BRI3BP, BRINP2, BRIP1, BRIX1, BRK1, BRME1, BRMS1, BRPF1, BRPF3, BRSK1, BRSK2, BRWD1, BSCL2, BSG, BST1, BTBD1, BTBD18,
BTBD3, BTBD7, BTD, BTG1, BTNL12P, BTRC, BUB1, BUB1B, BUB3, BX088723.1, BYSL, BZW1, BZW2, C10orf88, C10orf88B, C11orf24, C11orf52, C11orf58, C11orf71, C12orf42, C12orf57, C12orf76, C14orf132, C14orf93, C15orf40,
C15orf61, C16orf86, C16orf95, C16orf95-DT, C17orf100, C17orf113, C17orf58, C17orf67, C17orf75, C18orf32, C19orf33, C19orf44, C19orf47, C19orf48P, C1GALT1, C1GALT1C1, C1orf105, C1orf122, C1orf162, C1orf174, C1orf21, C1orf21-DT, C1orf216, C1orf226, C1orf35,
C1orf50, C1orf56, C1orf74, C1QBP, C1QTNF1, C1QTNF6, C20orf141, C21orf58, C22orf46P, C2CD2, C2CD2L, C2CD3, C2CD4B, C2CD5, C2orf42, C2orf68, C2orf92, C3, C3orf38, C3orf52, C3orf70, C4orf33, C4orf36, C4orf46, C5AR1,
C5AR2, C5orf34, C5orf52, C5orf63, C6orf120, C6orf136, C6orf47, C6orf52, C6orf62, C6orf89, C7orf57, C8orf33, C8orf44, C8orf58, C8orf76, C9, C9orf152, C9orf78, C9orf85, CA12, CA13, CA2, CA5B, CA5BP1, CA8,
CAAP1, CAB39L, CABIN1, CABLES1, CABLES2, CABP5, CACNA1H, CACNA1I, CACNA2D4, CACNB2, CACNB3, CACTIN, CACTIN-AS1, CACUL1, CAD, CADPS2, CAGE1, CALCOCO1, CALCOCO2, CALHM3, CALM1, CALM2, CALM3, CALR3, CAMK1D,
CAMK2D, CAMK2N1, CAMKMT, CAMSAP1, CAND1, CANT1, CANX, CAP1, CAPN10, CAPN12, CAPN14, CAPN15, CAPN2, CAPN5, CAPN7, CAPN8, CAPNS1, CAPRIN2, CAPS2, CAPZA1, CAPZA2, CARD10, CARD19, CARD8, CARHSP1,
CARMIL3, CARNMT1, CARS1, CARS2, CASC11, CASC2, CASD1, CASK, CASKIN2, CASP2, CASP3, CASP4, CASP6, CASP7, CASP8AP2, CASP9, CAST, CASTOR1, CAT, CATIP-AS1, CATSPER4, CATSPERD, CATSPERG, CBFA2T2, CBFA2T3,
CBL, CBLL1, CBLL1-AS1, CBLN3, CBX1, CBX3, CBX5, CBX8, CBY1, CC2D1A, CC2D1B, CC2D2B, CCAR1, CCAR2, CCDC102B, CCDC112, CCDC116, CCDC117, CCDC125, CCDC127, CCDC136, CCDC137, CCDC138, CCDC142, CCDC150,
CCDC159, CCDC162P, CCDC171, CCDC174, CCDC183, CCDC186, CCDC191, CCDC192, CCDC196, CCDC24, CCDC25, CCDC40, CCDC51, CCDC57, CCDC59, CCDC68, CCDC71, CCDC74A, CCDC77, CCDC83, CCDC86, CCDC86P2, CCDC87, CCDC88B, CCDC88C,
CCDC88C-DT, CCDC9, CCDC90B, CCDC92, CCDC93, CCDC97, CCDC9B, CCHCR1, CCL23, CCM2, CCM2L, CCN2, CCN5, CCNA1, CCNB1IP1, CCND1, CCNDBP1, CCNE1, CCNG1, CCNG2, CCNH, CCNI, CCNL2, CCNO, CCNO-DT,
CCNP, CCNQ, CCNT1, CCNT2, CCNYL1, CCP110, CCPG1, CCR3, CCS, CCSER2, CCT3, CCT6A, CCZ1, CD101-AS1, CD109, CD151, CD164, CD22, CD276, CD2BP2, CD33, CD34, CD36, CD46, CD55,
CD59, CD63, CD63-AS1, CD69, CD70, CD81, CD82, CD83, CD99L2, CDAN1, CDC123, CDC14B, CDC23, CDC25A, CDC25B, CDC25C, CDC26, CDC27, CDC34, CDC37L1, CDC37L1-DT, CDC40, CDC42BPB, CDC42BPG, CDC42EP1,
CDC42EP2, CDC42EP4, CDC42SE1, CDC42SE2, CDC50A, CDC50B, CDC6, CDC73, CDCA3, CDCA5, CDCA7L, CDCA8, CDH1, CDH11, CDH13-AS2, CDH2, CDH24, CDH26, CDH3, CDHR3, CDHR5, CDIPT, CDIPTOSP, CDK1, CDK10,
CDK11A, CDK16, CDK17, CDK18, CDK19, CDK2, CDK2AP2, CDK4, CDK5, CDK5R1, CDK5RAP2, CDK5RAP3, CDK9, CDKAL1, CDKL1, CDKL2, CDKL3, CDKN1B, CDKN2AIP, CDKN2C, CDKN2D, CDNF, CDON, CDPF1, CDRT15P3,
CDS1, CDS2, CDT1, CDYL, CEACAM1, CEACAM16-AS1, CEACAM7, CEBPA, CEBPA-DT, CEBPB, CEBPB-AS1, CEBPG, CEBPZ, CELF1, CELF5, CELF6, CELSR1, CELSR2, CEMIP2, CENATAC, CENPA, CENPB, CENPBD1P, CENPF, CENPH,
CENPI, CENPK, CENPL, CENPM, CENPQ, CENPT, CENPU, CENPX, CEP104, CEP120, CEP128, CEP131, CEP135, CEP15, CEP192, CEP20, CEP250, CEP290, CEP350, CEP57, CEP57L1, CEP70, CEP76, CEP95, CEPT1,
CERK, CEROX1, CERS2, CERS5, CERS6, CERT1, CES2, CES4A, CFAP119, CFAP20, CFAP206, CFAP20DC, CFAP221, CFAP251, CFAP276, CFAP298, CFAP298-TCP10L, CFAP410, CFAP418, CFAP418-AS1, CFAP45, CFAP46, CFAP57, CFAP61, CFAP69,
CFAP90, CFAP96, CFAP97, CFD, CFDP1, CFH, CFL1, CFL1P1, CFLAR, CGAS, CGB7, CGGBP1, CGREF1, CGRRF1, CHAF1A, CHAMP1, CHAT, CHCHD10, CHCHD2, CHCHD5, CHCHD6, CHCT1, CHD1L, CHD2, CHD3,
CHD9, CHDH, CHERP, CHFR, CHI3L2, CHILL1, CHKA, CHKB, CHKB-CPT1B, CHKB-DT, CHLSN, CHML, CHMP1A, CHMP1B, CHMP2A, CHMP2B, CHMP3, CHMP4A, CHMP4B, CHMP4C, CHMP5, CHMP7, CHORDC1, CHPF, CHPF2,
CHPT1, CHRM1-AS1, CHRM4, CHRNA4, CHRNB4, CHST10, CHST12, CHST15, CHST2, CHSY1, CHTF18, CHURC1, CHURC1-FNTB, CIAO1, CIAO2B, CIB1, CIB2, CIC, CIDEB, CIDECP1, CILP2, CIP2A, CIPC, CIRBP, CISD1,
CISD2, CISH, CIT, CITED1, CITED2, CITED4, CIZ1, CKAP2L, CKAP5, CKB, CKLF, CKLF-CMTM1, CKMT2, CKS1B, CKS2, CLASP1, CLASP2, CLASRP, CLBA1, CLCA2, CLCF1, CLCN3, CLCN4, CLCN5, CLCN6,
CLCN7, CLDN12, CLDN14, CLDN14-AS1, CLDN23, CLDN24, CLDN3, CLDN4, CLDN5, CLDN6, CLDN7, CLDND1, CLEC11A, CLEC16A, CLEC4OP, CLHC1, CLIC1, CLIC3, CLIC4, CLINT1, CLK3, CLK4, CLMAT3, CLMB, CLMP,
CLN5, CLN8, CLN8-AS1, CLNK, CLNS1A, CLP1, CLPP, CLPSL2, CLPTM1, CLPTM1L, CLPX, CLSPN, CLSTN1, CLSTN3, CLTA, CLTC, CLTCL1, CLUH, CLUHP3, CLUL1, CLVS1, CMBL, CMC1, CMC2, CMC4,
CMPK1, CMTM4, CMTM7, CMTR1, CMTR2, CNBD2, CNBP, CNDP2, CNGA1, CNGA3, CNGA4, CNGB1, CNIH1, CNNM2, CNNM4, CNOT10, CNOT11, CNOT12, CNOT2, CNOT4, CNOT7, CNOT8, CNOT9, CNP, CNPPD1,
CNPY2, CNRIP1, CNST, CNTLN, CNTRL, CNTROB, COA1, COA4, COA5, COA6, COA6-AS1, COA7, COA8, COG1, COG3, COG4, COG6, COG8, COIL, COL12A1, COL16A1, COL18A1, COL20A1, COL4A2, COL5A1,
COL6A1, COL6A4P1, COL9A1, COLCA1, COLGALT1, COLQ, COMMD2, COMMD3, COMMD3-BMI1, COMMD4, COMMD5, COMMD6, COMMD8, COMMD9, COMT, COMTD1, COPE, COPS2, COPS5, COPS7A, COPS8, COPS8-DT, COPS9, COPZ1, COQ10B,
COQ2, COQ4, COQ5, COQ7, COQ7-DT, COQ8A, COQ8B, CORO1A, CORO1C, CORO2A, CORO2B, CORO6, CORO7, COTL1, COX15, COX17, COX18, COX19, COX4I1, COX5A, COX5B, COX6A1, COX6C, COX7A2, COX7A2L,
COX7C, COX8A, COXFA4, COXFA4L2, CP, CPA4, CPAMD8, CPAP, CPB2-AS1, CPE, CPEB2, CPEB2-DT, CPEB3, CPEB4, CPLANE2, CPLX2, CPM, CPNE9, CPOX, CPPED1, CPQ, CPSF1, CPSF2, CPSF3, CPSF4L,
CPSF7, CPT1A, CPT2, CPTP, CRACDL, CRACR2B, CRADD, CRB3, CRBN, CREB1, CREB3, CREB3L2, CREB3L2-AS1, CREB3L4, CREBBP, CREBL2, CREBRF, CREBZF, CREG2, CREM, CRIP1, CRIP2, CRIPT, CRISPLD2, CRK,
CRKL, CRNKL1, CROCCP2, CRPPA, CRTAP, CRTC1, CRTC2, CRTC3, CRTC3-AS1, CRY1, CRY2, CRYBA2, CRYBB2P1, CRYBG3, CRYGN, CRYL1, CRYZL2P, CRYZL2P-SEC16B, CSAD, CSDE1, CSE1L, CSE1L-DT, CSGALNACT2, CSGALNACT2-DT, CSK,
CSNK1A1, CSNK1D, CSNK1E, CSNK1G2, CSNK1G3, CSNK2B, CSPP1, CSRNP2, CSRP1, CSRP1-AS1, CSRP2, CST3, CST5, CST6, CSTB, CSTF2T, CSTP1, CSTPP1, CT62, CT69, CT75, CTBP1, CTBP1-AS, CTBP1-DT, CTDNEP1,
CTDP1, CTDP1-DT, CTDSP1, CTDSP2, CTDSPL, CTDSPL2, CTF1, CTIF, CTNNB1, CTNNBL1, CTNND1, CTNS, CTPS2, CTR9, CTRB1, CTSA, CTSB, CTSD, CTSH, CTSK, CTSL, CTSV, CTSZ, CTTN, CTTNBP2,
CTU1, CTU2, CTXN1, CUEDC1, CUL2, CUL3, CUL9, CUTC, CUX1, CWC15, CXCL1, CXCL8, CXCR1, CXCR4, CXorf38, CXorf58, CXXC1, CXXC5, CYB561, CYB561D1, CYB5A, CYB5B, CYB5D2, CYB5R1, CYB5R4,
CYB5R5, CYBC1, CYC1, CYCS, CYFIP1, CYGB, CYP1A1, CYP1B1, CYP1B1-AS1, CYP20A1, CYP26B1, CYP27A1, CYP2E1, CYP2R1, CYP2U1, CYP3A43, CYP46A1, CYP4B1, CYP4F11, CYP4F22, CYP4F3, CYP4F8, CYP4V2, CYP51A1, CYREN,
CYRIA, CYRIB, CYSRT1, CYTH1, CYTH2, CYTH3, CYTH4, DAAM1, DAB1, DAB2, DAB2IP, DACT3, DACT3-AS1, DAD1, DAGLA, DAGLB, DALRD3, DANCR, DAP, DAP3, DAPK1, DAPK3, DARS1-AS1, DARS2, DAXX,
DBF4, DBN1, DBNDD1, DBNL, DBP, DBR1, DCAF1, DCAF10, DCAF11, DCAF12, DCAF13, DCAF15, DCAF16, DCAF4, DCAF4L1, DCAF5, DCAF6, DCAF8, DCBLD1, DCLK2, DCP1A, DCP2, DCPH1, DCTD, DCTN5,
DCTPP1, DCUN1D2, DCUN1D3, DCUN1D4, DCUN1D5, DCX, DCXR, DCXR-DT, DDAH2, DDB1, DDB2, DDC-AS1, DDHD1, DDIAS, DDIT3, DDO, DDR1, DDX10, DDX17, DDX18, DDX20, DDX23, DDX27, DDX39A, DDX39B,
DDX39B-AS1, DDX3X, DDX41, DDX46, DDX47, DDX49, DDX5, DDX51, DDX55, DDX56, DEAF1, DECR1, DECR2, DEDD, DEDD2, DEF8, DEFB126, DEGS2, DELEC1, DENND10, DENND11, DENND1A, DENND1B, DENND1C, DENND2B,
DENND2C, DENND2D, DENND4A, DENND4B, DENND4C, DENND5B, DENND6B, DENR, DEPDC1B, DEPDC5, DERA, DERL2, DES, DESI1, DESI2, DET1, DFFA, DFFB, DGAT1, DGAT2, DGCR6L, DGKA, DGKD, DGKE, DGKQ,
DGKZ, DGUOK, DHCR7, DHCR7-DT, DHDDS, DHFR2, DHODH, DHPS, DHRS2, DHRS3, DHRS4L1, DHRS9, DHTKD1, DHX15, DHX30, DHX32, DHX33, DHX34, DHX35, DHX36, DHX40, DHX58, DHX8, DHX9, DIAPH1,
DIAPH1-AS1, DIDO1, DIMT1, DIO1, DIO3, DIO3OS, DIP2A, DIP2C, DIPK2A, DIPK2B, DIRAS2, DIS3, DISP3, DKC1, DKFZP434A062, DKK3, DKKL1, DLC1, DLEU2, DLG1, DLG2, DLG3, DLG3-AS1, DLG4, DLG5,
DLGAP1-AS6, DLGAP4, DLGAP4-AS1, DLL1, DLL4, DLST, DLX1, DLX4, DMAC2L, DMKN, DMPK, DMRT2, DMTF1, DMTF1-AS1, DMWD, DMXL1, DNA2, DNAAF1, DNAAF3, DNAAF4, DNAAF4-CCPG1, DNAAF5, DNAAF6, DNAAF8, DNAH17,
DNAI1, DNAI4, DNAJA1, DNAJA2, DNAJA2-DT, DNAJA3, DNAJA4-DT, DNAJB11, DNAJB14, DNAJB2, DNAJB4, DNAJB5, DNAJB5-DT, DNAJB6, DNAJB9, DNAJC1, DNAJC14, DNAJC16, DNAJC17, DNAJC19, DNAJC21, DNAJC25, DNAJC25-GNG10, DNAJC3-DT, DNAJC5,
DNAJC5B, DNAJC7, DNAJC8, DNAJC9, DNAJC9-AS1, DNAL1, DNASE1, DNASE1L1, DNASE1L2, DNER, DNLZ, DNM1, DNM1L, DNM2, DNMBP, DNMT1, DNMT3A, DNPEP, DNPEP-AS1, DNTTIP1, DOC2A, DOC2B, DOCK1, DOCK10, DOCK8,
DOCK9, DOK3, DOK7, DOLK, DONSON, DOP1B, DORIP1, DPAGT1, DPEP1, DPF1, DPF2, DPF3, DPH3, DPH5, DPH5-DT, DPM1, DPM2, DPM3, DPP3, DPP8, DPP9, DPY19L1, DPY19L3, DPY19L3-DT, DPYSL2,
DQX1, DR1, DRAM2, DRAXIN, DRC10, DRC3, DRC4, DRC9, DRG1, DSC2, DSCAM-AS1, DSCAML1, DSCC1, DSEL-AS1, DSG2, DSN1, DSP, DSP-AS1, DST, DSTN, DSTYK, DTD1, DTD2, DTL, DTNA,
DTNA-AS1, DTNB, DTNBP1, DTWD1, DTX1, DTX3L, DTYMK, DUS1L, DUS2, DUS3L, DUSP10, DUSP11, DUSP12, DUSP13B, DUSP16, DUSP18, DUSP22, DUSP23, DUSP3, DUSP4, DUSP5, DUSP6, DUSP8, DUSP9, DUXB,
DVL2, DVL3, DYNC1H1, DYNC1I1, DYNC2I1, DYNC2I2, DYNLL1P6, DYNLRB2, DYNLT1, DYNLT2, DYNLT2B, DYNLT3, DYNLT4, DYNLT5, DYRK1A, DYRK1B, DYRK3, DYRK3-AS1, DYSF, DZIP1L, DZIP3, E2F3, E2F4, E2F6, E2F7,
E2F8, E4F1, EAF1, EAF2, EAPP, EARS2, EBAG9, EBF2, EBI3, EBNA1BP2, EBPL, ECD, ECE1, ECE2, ECH1, ECHDC1, ECI1, ECM1, ECPAS, ECSIT, EDA2R, EDEM1, EDEM2, EDEM3, EDF1,
EDN2, EDN3, EDRF1, EDRF1-DT, EEA1, EEF1A1, EEF1A1P23, EEF1A2, EEF1AKMT3, EEF1B2, EEF1D, EEF1G, EEF2, EEIG1, EEIG2, EEPD1, EFCAB10, EFCAB11, EFCAB14, EFEMP2, EFHC1, EFNA1, EFNA5, EFNB2, EFR3B,
EGF, EGFL7, EGFL8, EGLN1, EGLN2, EGR1, EHBP1, EHBP1L1, EHD1, EHD2, EHD3, EHD4, EHD4-AS1, EHHADH, EHMT1, EID1, EID2B, EIF1, EIF1AX, EIF1B, EIF2A, EIF2AK1, EIF2AK3, EIF2AK3-DT, EIF2AK4,
EIF2B1, EIF2B2, EIF2B3, EIF2B4, EIF2B5, EIF2D, EIF2S1, EIF2S2, EIF3A, EIF3B, EIF3D, EIF3G, EIF3J, EIF3J-DT, EIF3K, EIF3M, EIF4A1, EIF4A2, EIF4A3, EIF4E1B, EIF4E2, EIF4E3, EIF4EBP2, EIF4ENIF1, EIF4G2

Factor: ETV2 (ETS variant transcription factor 2)
